microRNA set: RP11-64D24.4
Species: Homo sapiens
Database: miEAA, NPInter mature

microRNAs (3):
- hsa-miR-335-3p
- hsa-miR-374c-5p
- hsa-miR-655-3p
